synapse part
Homo sapiens, Harmonizome dataset COMPARTMENTS Text-mining Protein Localization Evidence Scores

Any constituent part of a synapse, the junction between a nerve fiber of one neuron and another neuron or muscle fiber or glial cell. (Gene Ontology, GO_0044456)

Set type: cellular component
Association: protein-cellular component associations from automated text-mining of biomedical literature
Measurement: association by text-mining

Genes (1176):
SYP, SYN1, SYT1, SLC17A7, GRIN2B, GRIA1, SV2A, RAB3A, SLC17A6, ACHE, SLC18A2, MARCHF7, BSN, SLC18A3, VAPA, GRIN2A, CHAT, GPHN, SLC32A1, NSF, GAD2, TAC1, VAMP2, RAPSN, SHANK3,
STX1A, TH, SYN3, PVALB, HOMER1, SYN2, DLG1, DLG3, DNAJC5, SV2B, SLC1A2, BDNF, CALM2, CALM3, CALM1, NPS, UNC13A, RIMS1, MUSK, PSD, TJP1, UNC13B, STXBP1, SLC17A8, SLC6A4,
DLG4, SLC1A3, SHANK2, DNAH8, CAMK2G, SHANK1, SV2C, BCHE, GUK1, AMPH, SYT2, SLC30A3, SLC6A1, SH3GL2, CALB1, RPH3A, NPY, SST, GRM1, SYNJ1, SNAP23, ERC1, VAMP1, CALCA, NTS,
SYNPR, DBH, GRIA2, GRM5, SNAP91, STON2, PICK1, NLGN1, PCLO, GRIA4, CALB2, CHRNA4, DLGAP1, GPX5, KIF1A, GPX4, SNAP25, PPFIA3, GPX1, GABBR1, SYT3, PPFIA1, SRC, CCK, MGAM,
SOD2, LRRC7, NGF, GRIP1, GRM7, CTBP2, SYT4, SLC1A6, PDYN, NDUFB11, NLGN2, NRXN1, DMD, CAPZA1, GAP43, DNM1, PLA2G1B, ERC2, OTOF, CAT, RBM10, SNAPIN, VIP, PPP1R9B, CHRNE,
VAMP3, GRIA3, GAD1, CASK, UTRN, ARHGEF9, CNR1, SLC1A7, GRM2, HOMER2, NAPA, GRIN2C, GAL, CABP1, RAB1B, FIG4, TAP1, MAP2, TRH, ATP12A, DLGAP2, ATP4A, NCS1, SLC6A2, SLC18A1,
RAP2B, SAR1A, ARF3, RAB3C, GRM4, GRIK1, PNMT, FYN, EPS15, DAG1, CHGA, SVOP, MAGI2, CDK5, CACNA1B, SLC1A1, ABAT, DBN1, CPLX1, TACR1, PACSIN1, SLC6A3, OPRM1, POMC, ADCY2,
SYT7, NT5E, CAMK2A, RIMS2, MME, IQSEC2, PISD, GDF5, RAB3B, DTNBP1, SCG2, DRD2, KCNA4, CLCN3, NCAM1, DOK7, INS, SYNGR2, CRIPT, TARP, COMT, CDH2, PHF20, DNM3, STX1B,
HSF4, CRH, SYT11, IGKV1-17, BAIAP2, CTNND2, ARC, LAP3, MAPT, SLC10A4, CADM1, GNRH1, AANAT, STX4, DNM2, COLQ, CACNA1A, EGFLAM, RAP1GAP, CPLX2, CREB1, PRNP, EIF4G2, DDC, DNMBP,
CBLN1, SYBU, RELN, KARS1, NRXN2, TECTA, HSPA8, LAMB2, CACNA1F, CNKSR2, RIMS3, KIF1B, DMXL2, SRCIN1, LIF, ALB, GRIK2, GSTA3, SYNGR3, GLUD2, ITSN1, ERBB4, STX3, GSR, MMEL1,
ANK1, APP, GSTA4, GSTA2, MYO5A, GSTA1, HCRT, SDF4, KIF3A, CHGB, ARHGEF17, PLEK, SLC38A7, DNAJC5B, PACSIN3, ATP1A2, CA4, ANKS1B, CACNG2, TPH1, MAOA, HTR1A, CLSTN1, AP2M1, FMR1,
NHERF1, GFAP, CLSTN2, SLC16A7, UNC13C, RAB3GAP1, TAAR1, PDLIM5, AGRN, ATP6V0A1, BIN1, TOB1, TRPV1, HTT, SRR, SVOPL, MPDZ, KCNC4, FOS, P2RX1, LRPAP1, SYT6, PLPP6, SYT5, CABP4,
KCNA2, ENO2, AVP, CAMK1, AKT1, BEGAIN, SNCB, KEL, ARF6, GLUL, MARCKS, POU4F1, ALDH5A1, BCS1L, AP1M2, TRHDE, PIP5K1C, KCNJ9, NTF3, SLC5A7, OSBPL6, SEPTIN5, SYNJ2, RAB3D, RAC2,
ASIC1, MAP1B, RCVRN, GRIN2D, RBFOX3, ISL1, CHRNA1, MECP2, CDC42, SDCBP2, LRRTM1, NETO1, NEXN, KLK4, TFRC, MAOB, PSEN1, ANXA2, CTBP1, SNCAIP, DISC1, EFHC1, PAK3, SLC38A6, GJD2,
LRFN5, DLGAP3, SHARPIN, NRGN, CTTN, DNAJC6, PRR7, CYLD, ANKRD22, C11orf21, PDZK1, LRRC4, RAB5A, ATP11A, IL1RAPL1, EPHB3, RGS7BP, MSTO1, IQSEC3, INA, ACTN2, SEPTIN3, SNPH, LIN7A, SLC29A4,
CARTPT, NPTN, NRXN3, RIMS4, LGI1, ANXA6, SLC6A17, P2RX2, SGTA, GRID2, RAC3, PDZD11, RCAN2, KCNC1, RAC1, PRRT2, MAPK8IP3, CAMK2N2, SHISA9, LRRK2, GRIN3A, MBOAT2, GABRA1, SYT9, GDNF,
CLSTN3, DRD1, INPP4A, RHO, GLS2, ADGRL2, NECAP1, P2RX3, NCR3, NTF4, EPHB2, INPP5A, TRPM1, GDA, ACE, MAP4, CSN1S1, G6PD, PRSS12, NRCAM, SCAMP1, ZNF224, PNOC, SLC6A5, LGALS4,
RAPGEF2, KCNA1, AQP6, NPEPPS, PORCN, ADCY8, GRM8, GRP, APLP1, CA1, ESR1, SEPTIN6, SSR1, GUCY2C, HOMER3, NRG1, TF, PTPN11, LIN7C, MAP1A, GRM3, NPR1, PTK7, SDC2, EPN1,
AP1S2, INPPL1, POLR2I, CERK, GLRA1, INPP5K, PPP1R1B, AP3M2, CSNK1G2, DECR1, ADAM10, BAIAP2L1, GPS1, FGF22, EPHA4, GYPE, NGFR, SNRNP40, PIP4K2A, TACSTD2, APBA1, FUS, EZR, CNIH2, ADA,
RALA, GLS, DENND4A, SYT14, FAT1, MYO6, PFN2, CAPNS1, GCDH, PI4K2A, YKT6, ESS2, HSPA4, NIPSNAP1, HTR3A, SPTB, TNR, FTH1, NHERF2, CPLX3, TANC2, SPNS3, PRCP, PLEKHA1, SEC14L1,
MSN, GABRD, ADCYAP1, GNB5, GNAQ, LY6H, PPT1, VAMP4, EFHC2, SYT12, TSPAN13, TANC1, GABBR2, STX19, CSNK1G1, PLBD1, USE1, KIF5B, MAGEE1, GRIP2, FTL, SLC17A9, GDI1, TRAPPC4, FAAH,
TSPAN32, UNC93A, ANTXR1, SKAP2, GAST, PLEKHA2, PENK, GP2, GNG13, GHRH, DCX, THY1, OPHN1, SLC22A25, FBXW9, SCRIB, ATP2B2, RAB8A, CELSR3, EFNB1, ITGA2, IAPP, TOR1A, POTEI, CORT,
RNASE13, DNAJB1, GABARAP, GPR162, CA13, ACT, EPB41, SYNGAP1, POTEF, GRB2, MYH15, SYNPO, SDCBP, HTR7, APOE, SYTL4, PRDM11, GSG1L, CLINT1, UBE3A, ADAM22, ARF1, NPHS1, NAPEPLD, MBP,
SHPK, KCNN2, FBXL20, TRPM7, ENTPD3, SLC22A24, NXN, FGF2, KCNQ4, ZDHHC8, PRICKLE2, CAPS2, CASP3, PTCHD1, NPDC1, GDI2, NTRK2, DOC2B, SERPINA4, FEZF1, CSAD, SERPINA3, FAM8A1, RAP1GAP2, RAB15,
NRTN, SH3GL1, POU4F2, DNAAF10, SYPL1, DTNB, SLC38A5, CD248, ADCY1, FBXO33, DRD5, PTPRD, ADGRL3, SNCG, LZTS2, JUN, SEZ6, NES, CD44, SLC22A23, PFN1, INPP5D, PRKN, PRKAR2B, SPAG9,
PREP, LRRTM4, TUBA1A, DOC2A, ACTG2, PTPN12, DLL1, WDR7, VSX2, WARS1, CRLF3, CPE, AP1S3, ZDHHC2, CEND1, MMP20, NYX, RPH3AL, FEZF2, PAF1, NOS1, VEZF1, SLC4A8, PDE10A, NXPH1,
NTNG2, APLP2, INPP1, EHD1, ZNF81, SAG, GRM6, DCTN1, UBE2S, ARHGEF11, DTX1, CRMP1, ICAM5, SYNGR1, CNOT8, SEPTIN11, SEPTIN7, PTPN13, SCX, ABI2, PIP4K2B, GPR179, RIMBP3, PTPA, CHRDL2,
ACTA2, PNCK, CDK16, SLC6A11, COPG1, LDLR, ICA1, GOPC, MT3, DPYSL5, GIT1, INSR, MAPK12, LNX1, NETO2, SNTA1, OCRL, SGK1, CACNG1, AMBN, XYLT1, BLOC1S5, ADGRL1, SSR3, SSR2,
SNED1, TRIM9, KIRREL2, UTS2R, IPO13, PPAN, MLYCD, CXCR6, LSR, GPR37, PITX2, PDSS1, HTRA3, ASMT, CPLX4, ZNRF2, PYM1, AMELX, CXCL16, LRP4, KLK1, ENAM, KCNAB1, PROZ, ZNRF1,
AP3B2, DNASE2, TULP1, IGF1R, APOC2, MPO, PHF6, LRBA, PKDCC, GUCA1B, RGS11, EXOC2, KLKB1, FBLIM1, AMELY, SNTB1, SIL1, APBA2, NKX6-2, RD3, REG1B, GEN1, GLRB, GNAO1, TBKBP1,
STOM, IQSEC1, OXT, ADAM23, ATM, RPS19BP1, SLC38A1, CHRNB1, CABP2, HAND2, BLOC1S6, ADAM28, LRRTM2, IMMP1L, AVPR2, LRFN2, LRFN3, SCN10A, PDP2, GPM6A, NAPG, RHEB, FBXW7, CHRND, UTS2,
SLC25A26, GLP2R, TTYH1, FAIM2, SCAMP2, DNAJC7, F2, CD7, AKAP10, ARPC3, ELANE, CSF2RA, NLGN4X, PSMA2, PCLAF, SEM1, OPLAH, RETREG1, TUFT1, SRRM2, GGT1, GIN1, GPI, OLR1, HMGCL,
UBE4B, LZTS1, FBL, CST1, HBE1, CHURC1, NSG1, CS, GRID2IP, ASIC2, LIAS, ARFGAP3, SSNA1, RNF31, RAB10, SMUG1, NGEF, RGN, KRT36, PGR, PAH, MKI67, LPO, CNTN5, BAG2,
KANK2, S1PR4, AKR7A2, CLDN14, NAGLU, RBBP7, CRP, KLB, DENND1A, DBNL, SFTPA2, SLC22A13, GSTM2, TPRG1L, ADAMTSL3, RAB12, COL13A1, BSG, TXLNB, WDR13, CBLN3, SLC39A5, TSPOAP1, SDC3, ADAMTSL1,
CABP7, ADCY4, SPAST, BTBD3, KALRN, ADCY7, ZMYND19, TRPV4, LRFN4, APPL2, UNC119, PSD2, TOE1, NR3C1, NHERF4, VEZT, KCNH6, NLGN3, STX5, AKAP5, ADCY5, DNPEP, OPN1MW, WAS, ADCY3,
ALK, SERF1A, SERF1B, KCNQ5, ARHGAP32, TAX1BP3, ADCY9, ASIC3, MPP3, PPP1R9A, MAPK8IP2, PGPEP1, KLHL17, OPN1LW, DLGAP4, PLA2G6, REXO2, SLC7A14, RRAS2, TBC1D15, CALN1, TRIM11, MORN4, GABRB2, CTNS,
SLC38A4, MARCKSL1, AVPR1B, GPER1, ELAVL4, CELF4, LRFN1, GNPTAB, IL16, RAPGEF6, CYP4F22, SLC6A7, PREX2, ANK2, PPM1F, ANO2, HCAR1, PTK2B, EHD4, CDH11, KIF26B, SEMA4F, PTPRF, FGF14, NME1,
LEO1, PTPRZ1, GPC4, TENM2, SEMA3A, ADCY6, NECAP2, OLFM1, STON1, NDUFB9, PLCD1, PBK, GSX2, RAB13, SLC47A1, PRSS30P, GAMT, ENTPD8, SYT10, CCDC88C, MOB4, PALS1, ARHGEF4, DAGLA, TECTB,
SLC1A5, HTR5A, BTBD9, SORCS3, SLC39A8, SLC16A4, YES1, SOCS2, MAPK1IP1L, RNF138, STRN, DCLK1, MAPK14, SLC5A1, NBEA, SGTB, MCF2, DDO, PICALM, ITM2B, KIRREL1, HTRA2, PLAAT5, TRIM3, CDH7,
ITPR3, TRPV2, FARP1, HAP1, NOVA2, CADM3, KCNJ13, SLC17A5, DPYSL4, NRN1, SLC16A3, NTNG1, MADD, AP1S1, PHC3, SLC22A3, PLEKHG5, TRNAU1AP, HTR2C, CDH19, KIF1C, RAB11FIP2, KIF5A, DOCK7, ADAMTS9,
ERBB3, ADCY10, CDKL5, CALU, ERBB2, PTGDS, ITPR1, RGS9, ACSL4, SH3GL3, CRHR1, SPTBN4, BICD1, SLC1A4, SEMA4B, SEMA4C, HEXA, DGKB, SPTA1, ANAPC7, TRIM44, SCN1A, CNOT2, SAMD4A, PFN4,
ANPEP, PCDH9, LSAMP, DRP2, PDLIM2, GHRL, SLC22A20P, PATJ, EHMT1, PLCB3, APC, SPSB1, MMP24, PRAF2, CNP, PPP1R12C, PLK2, DUSP14, TRIM47, SYNC, SYT13, GSK3B, MNX1, SEC24C, STRC,
STRCP1, KCNC2, CPEB1, EPB41L1, KCNJ4, FXYD6, HSF2, PKD1P6, FRS2, CLTC, RCAN1, RAB27A, RBM14, SYNE1, CHRM1, EPHA5, DPP4, CYP46A1, EHD2, DAD1, KCNMA1, HDC, RNASE2, CALY, OSTM1,
SLC26A5, CYP19A1, PLCE1, CACNA1C, NOSIP, SCN3B, DBP, KCNJ14, SNTB2, MOB2, SGIP1, MID2, KIFAP3, SIM1, VASP, GLTP, HTR2A, RABAC1, SLC7A4, KCNA6, PLD4, MTAP, KCNJ2, SPOCK1, STXBP3,
STX6, RND2, LRRC4C, VANGL2, CTNNA3, SEC24D, WASL, EFNB3, SMG6, ARVCF, FGR, PDE2A, CD6, DYNLL2, UBC, PACSIN2, BASP1, CYTH2, MMD, CACNA1H, MXD1, PSPC1, SMN1, DDN, CD14,
TLL1, SH3RF1, EFNA5, PAK6, SPTBN2, THTPA, CUL5, USP14, MEA1, SLC30A4, PRIMA1, CLCN4, RTN4, YWHAG, MPIG6B, HCN3, TMBIM4, AFDN, PKP4, ORC3, SLC8A3, MVP, FBLL1, NDUFB7, SNN,
VIPR2, SPG7, KCNAB2, RFXANK, PDLIM4, GIPC1, ENOX1, NDFIP1, KIF21A, SCFD1, SCAMP5, RPS27A, MTOR, PPP1R1A, ARR3, NMT1, SYTL5, ANK3, LATS1, TIAM2, ZNF79, PPM1E, KCNC3, NEU3, COQ3,
NRP1
